PMC8724844-bt-30-1-98-supple2.xlsx-Hallmark pathways-REL REL
Homo sapiens, Enrichr library Rummagene transcription factors

Study: PMC8724844
Set type: gene sets mined from supplementary tables of open-access papers
Resource: https://rummagene.com/

Genes (37):
ANGPTL4, AP3S1, C9, CD55, CDKN2C, CSRP2, DIO1, DKC1, DLGAP5, GCH1, GPD1, GSTK1, GTF2F1, GUCY1A1, HMOX1, IL6, IMP4, INCENP, IRAK4, KAT2B, LIFR, MAL2, MYL7, NT5C3A, PNPT1,
PRKAR2B, PRLR, PSMB9, RARA, RPL39L, SAMHD1, SELENOP, SUCLG1, TIMP2, TNFSF9, TRIB3, YIPF6
